Organism: Rattus norvegicus
Source: Gene Ontology annotations
Aspect: biological process
Evidence codes: IEA electronic annotation; IMP mutant phenotype; ISO sequence orthology; ISS sequence or structural similarity

Genes annotated directly (5):
- Gsk3b (glycogen synthase kinase 3 beta): involved in, IMP PMID:26722385
- Sox8 (SRY-box transcription factor 8): acts upstream of or within, ISO | involved in, ISS
- Igf1r (insulin-like growth factor 1 receptor): involved in, IMP PMID:15110779
- Itgb3 (integrin subunit beta 3): involved in, IEA; ISO
- Itgav (integrin subunit alpha V): involved in, IEA; ISO

Genes annotated directly: involved in, ISO (6):
Fbln5, Tmem119, Ltf, Hpse, Bmp2, Ccn1

Genes annotated directly: acts upstream of or within, ISO (4):
Abl1, Cthrc1, Gata1, Lrp5

GO term: positive regulation of osteoblast proliferation
Any process that activates or increases the rate or extent of osteoblast proliferation.
Identifier: GO:0033690
Synonyms: up regulation of osteoblast proliferation; up-regulation of osteoblast proliferation; upregulation of osteoblast proliferation
Parent terms: is a positive regulation of cell population proliferation; is a regulation of osteoblast proliferation
Regulates: positively regulates osteoblast proliferation
